# intracellular nitric oxide homeostasis (GO:0033484)

Organism: Mus musculus
Source: miEAA, GO Annotations indirect mature

microRNAs (7):
mmu-miR-17-5p, mmu-miR-19b-3p, mmu-miR-203-3p, mmu-miR-297a-5p, mmu-miR-301b-3p, mmu-miR-30e-5p, mmu-miR-340-5p
